microRNA set: Cerebellum
Species: Homo sapiens
Database: miEAA, miRWalk Organs mature

microRNAs (2):
hsa-miR-199b-5p, hsa-miR-124-3p
